Organism: Bos taurus
Source: Gene Ontology annotations
Aspect: biological process
Evidence codes: IBA biological aspect of ancestor; IDA direct assay; IEA electronic annotation

Genes annotated directly (4):
- APOE (apolipoprotein E): involved in, IEA
- GUCY1B1 (guanylate cyclase 1 soluble subunit beta 1): involved in, IDA PMID:7908439; IEA
- NOS2 (nitric oxide synthase 2): involved in, IBA
- NOS3 (nitric oxide synthase 3): involved in, IBA

GO term: nitric oxide-cGMP-mediated signaling
An intracellular signaling cassette in which the signal is passed on within the cell by nitric oxide (NO) activating soluble guanylyl cyclase (sGC). Includes synthesis of nitric oxide, guanylyl cyclase activity, and downstream effectors that further transmit the signal within the cell following activation by cGMP.
Identifier: GO:0038060
Synonyms: canonical nitric oxide signaling; classical nitric oxide signaling; nitric oxide-cGMP-mediated signal transduction; nitric oxide-cGMP-mediated signaling pathway; nitric oxide-cGMP-mediated signalling pathway; NO-cGMP signaling pathway
Parent terms: is a intracellular signaling cassette
